positive regulation of triglyceride catabolic process
Mus musculus, Gene Ontology annotations

Any process that increases the frequency, rate, or extent of the chemical reactions and pathways resulting in the breakdown of triglyceride.

Identifier: GO:0010898
Synonyms: positive regulation of triacylglycerol catabolic process
Parent terms: is a regulation of triglyceride catabolic process; is a positive regulation of lipid catabolic process; is a positive regulation of triglyceride metabolic process
Regulates: positively regulates triglyceride catabolic process
Aspect: biological process
Evidence codes: IBA biological aspect of ancestor; IDA direct assay; IEA electronic annotation; IGI genetic interaction; ISO sequence orthology

Genes annotated directly (10):
- Abhd5 (abhydrolase domain containing 5): involved in, IDA PMID:16679289; IBA; IEA; ISO
- Apoa4 (apolipoprotein A-IV): involved in, IEA; ISO
- Apoa5 (apolipoprotein A-V): involved in, IEA; ISO
- Apoc2 (apolipoprotein C2): involved in, IEA; ISO
- Apoh (apolipoprotein H): involved in, ISO
- Daglb (diacylglycerol lipase, beta): involved in, IDA PMID:31991095
- Fgf21 (fibroblast growth factor 21): involved in, ISO
- Ldlr (low density lipoprotein receptor): involved in, ISO
- Pnpla2 (patatin-like phospholipase domain containing 2): involved in, IEA
- Prkaca (protein kinase, cAMP dependent, catalytic, alpha): involved in, IDA PMID:10634941; IGI with Plin1 PMID:16595669
